Organism: Rattus norvegicus
Source: miEAA, GO Annotations indirect mature

microRNAs (20):
rno-let-7d-5p, rno-miR-1-3p, rno-miR-10b-5p, rno-miR-124-3p, rno-miR-133a-3p, rno-miR-133b-3p, rno-miR-134-5p, rno-miR-151-5p, rno-miR-187-3p, rno-miR-206-3p, rno-miR-23b-5p, rno-miR-24-3p, rno-miR-290, rno-miR-29a-3p, rno-miR-30e-5p, rno-miR-350, rno-miR-376b-5p, rno-miR-433-3p, rno-miR-499-5p, rno-miR-672-5p

microRNA set: nuclear speck (GO:0016607)
